Organism: Xenopus tropicalis
Source: Gene Ontology annotations
Aspect: biological process
Evidence codes: IBA biological aspect of ancestor

Genes annotated directly (1):
- isy1 (ISY1 splicing factor homolog): involved in, IBA

GO term: mRNA 3'-splice site recognition
Recognition of the intron 3'-splice site by components of the assembling U2- or U12-type spliceosome.
Identifier: GO:0000389
Synonyms: nuclear mRNA 3'-splice site recognition
Parent terms: is a mRNA splice site recognition
